N-terminal peptidyl-methionine acetylation (GO:0017196)
Caenorhabditis elegans, WormEnrichr library GO Biological Process GeneRIF Predicted zscore

Set type: genes predicted for the term from their co-expression with genes already linked to it

Genes (200):
aka-1, alg-5, algn-9, ani-2, B0001.2, B0261.7, bath-27, bath-30, bath-7, bbs-4, bbs-5, C01G8.1, C06A5.3, C09D4.4, C16C8.12, C27F2.7, C27F2.9, C28A5.1, C30G12.6, C33A12.3, C47E12.2, C47G2.4, C48B4.9, C50B6.3, cdk-11.1,
cdk-8, ceh-53, clk-2, cogc-2, cpg-4, D1044.6, D1046.16, D2023.6, D2030.7, deps-1, duo-3, dvc-1, egg-3, erl-1, exo-1, F02E8.4, F12A10.8, F23H11.2, F26G1.1, F27D9.4, F30F8.1, F30F8.9, F33H2.2, F43H9.3, F52C6.3,
F54A3.6, F54D5.9, F55A11.4, F55A12.5, F56C9.3, F59A3.2, fan-1, fbf-1, fbxa-129, fbxa-197, fbxc-50, fsn-1, gck-2, gei-14, gen-1, gld-3, glp-1, gly-20, gon-14, gphr-1, H14A12.3, har-2, hda-6, heri-1, him-8,
hpr-17, hpr-9, hrpk-2, htp-3, ima-1, ima-2, ints-11, ints-2, ints-4, inx-14, inx-7, K01A11.3, K04F10.3, K06B9.4, K07H8.2, K09F5.4, K12D12.5, kbrl-1, lotr-1, madf-8, meg-1, melo-2, mex-5, mex-6, mfsd-13.1,
miga-1, mina-1, mip-1, mip-2, mjl-1, mom-2, mre-11, msh-5, msh-6, mtm-6, mtx-1, mut-7, nfx-1, nish-1, nol-10, nop-1, nos-1, ntl-2.2, nxf-2, oma-2, oops-1, pdtf-1, pgap-1, pigc-1, pir-2,
polk-1, polq-1, ptr-2, puf-5, puf-6, puf-7, R06C7.2, R09D1.12, R119.1, R148.4, rabs-5, rad-54.L, rbg-3, rcor-1, rde-10, rmh-1, rpap-2, rrf-3, rtel-1, sec-62, skpt-1, skr-17, smc-6, snpc-1.1, spn-4,
spsb-2, srgp-1, sun-1, syx-18, szy-4, T10E9.2, T11G6.5, T12C9.7, T13F2.6, T14B4.3, T25B9.8, T26A5.6, T28D9.11, tbc-3, trcs-1, tre-1, ttc-17, uba-1, unc-69, usp-46, uvs-1, vps-33.2, vps-51, W02B3.3, W04H10.5,
W05F2.6, wago-1, WBGene00013099, xnd-1, xrep-4, Y18D10A.11, Y37H2A.12, Y37H2A.18, Y47G6A.25, Y54G2A.27, Y54G2A.73, Y57E12AL.1, Y59A8B.24, Y73B3A.20, Y73B6BL.29, ZC477.3, zif-1, zim-3, zipt-11, ZK1236.1, ZK616.5, ZK973.1, ztf-1, ztf-8, zyg-11
